Organism: Homo sapiens
Source: miEAA, miRTarBase mature

microRNAs (1):
hsa-miR-335-5p

microRNA set: GPBAR1
